GO term: cytoskeleton-dependent cytokinesis
Species: Mus musculus
Database: Gene Ontology annotations
Description: A cytokinesis that involves the function of a set of proteins that are part of the microfilament or microtubule cytoskeleton.
Identifier: GO:0061640
Parent terms: is a cytokinesis
Child terms with annotated genes: mitotic cytokinesis (87); assembly of actomyosin apparatus involved in cytokinesis (9); meiotic cytokinesis (12); cleavage furrow formation (8); cleavage furrow ingression (2); contractile ring contraction (1); actomyosin contractile ring organization (9)
Aspect: biological process
Evidence codes: IBA biological aspect of ancestor; IEA electronic annotation; ISO sequence orthology; ISS sequence or structural similarity; NAS non-traceable author statement

Genes annotated directly (3):
- Ist1 (IST1 factor associated with ESCRT-III): involved in, IEA; ISO
- Septin2 (septin 2): involved in, NAS PMID:9203580; IBA
- Dctn3 (dynactin 3): involved in, IEA; ISS; IBA; ISO

Genes annotated directly: involved in, IBA (12):
Septin1 Septin10 Septin11 Septin12 Septin14 Septin3 Septin4 Septin5 Septin6 Septin7 Septin8 Septin9

Further genes annotated to more specific terms (100):
- Actr2 (actin related protein 2)
- Actr3 (ARP3 actin-related protein 3)
- Alkbh4 (alkB homolog 4, lysine demethylase)
- Ank3 (ankyrin 3, epithelial)
- Anln (anillin, actin binding protein)
- Apc (APC, WNT signaling pathway regulator)
- Arf1 (ARF GTPase 1)
- Arl3 (ADP-ribosylation factor-like 3)
- Aurkb (aurora kinase B)
- Bbs4 (Bardet-Biedl syndrome 4)
- Birc5 (baculoviral IAP repeat-containing 5)
- Cdca8 (cell division cycle associated 8)
- Cenpa (centromere protein A)
- Cenpv (centromere protein V)
- Cep55 (centrosomal protein 55)
- Cfl1 (cofilin 1, non-muscle)
- Chmp1a (charged multivesicular body protein 1A)
- Chmp1b (charged multivesicular body protein 1B)
- Chmp2a (charged multivesicular body protein 2A)
- Chmp2b (charged multivesicular body protein 2B)
- Chmp3 (charged multivesicular body protein 3)
- Chmp4b (charged multivesicular body protein 4B)
- Chmp4c (charged multivesicular body protein 4C)
- Chmp5 (charged multivesicular body protein 5)
- Chmp6 (charged multivesicular body protein 6)
- Chmp7 (charged multivesicular body protein 7)
- Cit (citron)
- Ckap2 (cytoskeleton associated protein 2)
- Cntrob (centrobin, centrosomal BRCA2 interacting protein)
- Cul7 (cullin 7)
- Daxx (Fas death domain-associated protein)
- Ect2 (epithelial cell transforming 2)
- Efhc1 (EF-hand domain (C-terminal) containing 1)
- Exoc1 (exocyst complex component 1)
- Exoc2 (exocyst complex component 2)
- Exoc3 (exocyst complex component 3)
- Exoc4 (exocyst complex component 4)
- Exoc5 (exocyst complex component 5)
- Exoc6 (exocyst complex component 6)
- Exoc6b (exocyst complex component 6B)
- Exoc7 (exocyst complex component 7)
- Exoc8 (exocyst complex component 8)
- Fmn2 (formin 2)
- Gulp1 (GULP, engulfment adaptor PTB domain containing 1)
- Ier3ip1 (immediate early response 3 interacting protein 1)
- Incenp (inner centromere protein)
- Iqgap1 (IQ motif containing GTPase activating protein 1)
- Iqgap2 (IQ motif containing GTPase activating protein 2)
- Iqgap3 (IQ motif containing GTPase activating protein 3)
- Jtb (jumping translocation breakpoint)
- Kif20a (kinesin family member 20A)
- Kif23 (kinesin family member 23)
- Kif4 (kinesin family member 4)
- Klhdc8b (kelch domain containing 8B)
- Luzp1 (leucine zipper protein 1)
- Lzts2 (leucine zipper, putative tumor suppressor 2)
- Map9 (microtubule-associated protein 9)
- Mei1 (meiotic double-stranded break formation protein 1)
- Mitd1 (MIT, microtubule interacting and transport, domain containing 1)
- Mtmr3 (myotubularin related protein 3)
- Mtmr4 (myotubularin related protein 4)
- Myh10 (myosin, heavy polypeptide 10, non-muscle)
- Myh14 (myosin, heavy polypeptide 14)
- Nusap1 (nucleolar and spindle associated protein 1)
- Orc4 (origin recognition complex, subunit 4)
- Pdcd6ip (programmed cell death 6 interacting protein)
- Plec (plectin)
- Plk1 (polo like kinase 1)
- Rab35 (RAB35, member RAS oncogene family)
- Racgap1 (Rac GTPase-activating protein 1)
- Rbpms (RNA binding protein gene with multiple splicing)
- Rhoa (ras homolog family member A)
- Rhob (ras homolog family member B)
- Rhoc (ras homolog family member C)
- Rock1 (Rho-associated coiled-coil containing protein kinase 1)
- Rock2 (Rho-associated coiled-coil containing protein kinase 2)
- Rtkn (rhotekin)
- Shcbp1l (Shc SH2-domain binding protein 1-like)
- Snx18 (sorting nexin 18)
- Snx33 (sorting nexin 33)
- Snx9 (sorting nexin 9)
- Son (Son DNA binding protein)
- Spart (spartin)
- Spast (spastin)
- Spire1 (spire type actin nucleation factor 1)
- Spire2 (spire type actin nucleation factor 2)
- Sptbn1 (spectrin beta, non-erythrocytic 1)
- Stambp (STAM binding protein)
- Stmn1 (stathmin 1)
- Stx2 (syntaxin 2)
- Trim36 (tripartite motif-containing 36)
- Unc119 (unc-119 lipid binding chaperone)
- Usp8 (ubiquitin specific peptidase 8)
- Vps4a (vacuolar protein sorting 4A)
- Vps4b (vacuolar protein sorting 4B)
- Washc1 (WASH complex subunit 1)
- Washc5 (WASH complex subunit 5)
- Zfp365 (zinc finger protein 365)
- Zfyve19 (zinc finger, FYVE domain containing 19)
- Zfyve26 (zinc finger, FYVE domain containing 26)
